# HP_DEEP_PHILTRUM

Organism: Homo sapiens
Source: MSigDB 2026.2.Hs, Human Phenotype Ontology

Deep philtrum. Accentuated, prominent philtral ridges giving rise to an exaggerated groove in the midline between the nasal base and upper vermillion border. [PMID:19152422]

Members (89):
OFD1, NSD1, SUZ12, DPYD, RTL1, H4C9, WDR83OS, ITPR1, EFTUD2, KRAS, ARNT2, CDKL5, PRKACB, SMPD4, CHSY1, BRAF, TAF4, PIGT, IL6ST, SNX14, OCRL, SMOC1, EBF3, SHOC2, EZH2,
PURA, KICS2, KCNK4, HSPG2, JARID2, EXT1, SPIN4, SLC6A11, PBX1, TFAP2A, SLC35C1, KIF11, NAA20, MGP, DLK1, ARID2, HS2ST1, NBN, EP300, UBE2A, TCF4, DOT1L, MAP3K7, MAP2K1, LRRC7,
PPP1CB, FBN1, TOE1, PGBD5, MED12, GNB2, ATP6V1B2, ZNF148, H4C5, NAA10, SLC6A1, TRPS1, RYR1, MARK2, AUTS2, MEG3, NRCAM, HRAS, PAM16, GON4L, MYH8, DPM2, COG8, FLNA, CBL,
PIGS, NOVA2, ZIC2, RNU2-2, DNMT3A, RAD21, TALDO1, RNU4-2, MAP2K2, INTS1, KDM2B, H3-3A, CREBBP, NRAS

Exact source: HP:0002002
